mitotic recombination-dependent replication fork processing
Canis lupus familiaris, Gene Ontology annotations

Replication fork processing that includes recombination between DNA near the arrested fork and homologous sequences. Proteins involved in homologous recombination are required for replication restart.

Identifier: GO:1990426
Synonyms: homologous recombination-dependent replication fork processing; mitotic recombination involved in collapsed replication fork processing; mitotic recombination involved in recovery from replication fork arrest; mitotic recombination involved in recovery from replication fork stalling
Parent terms: is a replication fork processing; is a mitotic DNA replication maintenance of fidelity
Aspect: biological process
Evidence codes: IEA electronic annotation

Genes annotated directly (1):
- RAD51 (RAD51 recombinase): involved in, IEA
